Gene list: GOBP_NEUROMUSCULAR_SYNAPTIC_TRANSMISSION
Species: Homo sapiens
Database: MSigDB 2026.2.Hs, GO biological process
Description: neuromuscular synaptic transmission
Exact source: GO:0007274

Members (23):
- CHAT (choline O-acetyltransferase)
- CHRM1 (cholinergic receptor muscarinic 1)
- CHRNA1 (cholinergic receptor nicotinic alpha 1 subunit)
- CHRNA2 (cholinergic receptor nicotinic alpha 2 subunit)
- CHRNA3 (cholinergic receptor nicotinic alpha 3 subunit)
- CHRNA4 (cholinergic receptor nicotinic alpha 4 subunit)
- CHRNA5 (cholinergic receptor nicotinic alpha 5 subunit)
- CHRNA6 (cholinergic receptor nicotinic alpha 6 subunit)
- CHRNA7 (cholinergic receptor nicotinic alpha 7 subunit)
- CHRNB1 (cholinergic receptor nicotinic beta 1 subunit)
- CHRNB2 (cholinergic receptor nicotinic beta 2 subunit)
- CHRNB3 (cholinergic receptor nicotinic beta 3 subunit)
- CHRNB4 (cholinergic receptor nicotinic beta 4 subunit)
- DTNA (dystrobrevin alpha)
- FCHSD1 (FCH and double SH3 domains 1)
- FCHSD2 (FCH and double SH3 domains 2)
- KIF1B (kinesin family member 1B)
- NLGN1 (neuroligin 1)
- NRXN1 (neurexin 1)
- RAPSN (receptor associated protein of the synapse)
- SLC5A7 (solute carrier family 5 member 7)
- STAC3 (SH3 and cysteine rich domain 3)
- VPS54 (VPS54 subunit of GARP complex)
